fructose transmembrane transport
Mus musculus, Gene Ontology annotations

The directed movement of fructose into, out of or within a cell, or between cells, by means of some agent such as a transporter or pore. Fructose exists in a open chain form or as a ring compound. D-fructose is the sweetest of the sugars and is found free in a large number of fruits and honey.

Identifier: GO:0015755
Parent terms: is a hexose transmembrane transport
Child terms with annotated genes: fructose import across plasma membrane (1)
Aspect: biological process
Evidence codes: IBA biological aspect of ancestor; IDA direct assay; IEA electronic annotation; ISO sequence orthology; ISS sequence or structural similarity

Genes annotated directly (7):
- Slc2a8 (solute carrier family 2, (facilitated glucose transporter), member 8): acts upstream of or within, ISO PMID:10671487 | involved in, IDA PMID:23396969
- Slc26a5 (solute carrier family 26, member 5): involved in, ISO; IEA
- Slc2a9 (solute carrier family 2 (facilitated glucose transporter), member 9): involved in, ISO
- Slc5a10 (solute carrier family 5 (sodium/glucose cotransporter), member 10): involved in, IEA
- Slc2a5 (solute carrier family 2 (facilitated glucose transporter), member 5): involved in, IEA; IBA; ISO
- Slc2a7 (solute carrier family 2 (facilitated glucose transporter), member 7): involved in, ISO
- Slc2a2 (solute carrier family 2 (facilitated glucose transporter), member 2): involved in, ISS; IEA; ISO

Shown not to apply (3):
- Slc2a7 : involved in, ISS
- Slc2a9 : involved in, ISS
- Slc2a3 (solute carrier family 2 (facilitated glucose transporter), member 3): involved in, ISS
